Gene list: PMC2893101__F3
Species: Homo sapiens
Database: Harmonizome dataset PFOCR Pathway Figure Associations 2024
Description: Apoptosis Signalling network (Pathway Figure Optical Character Recognition, )
Study: PMC2893101
Link: https://pfocr.wikipathways.org/figures/PMC2893101__F3.html
Set type: pathway
Association: protein-pathway associations extracted from figures in published literature
Measurement: association by literature curation

Genes (7):
- BAX (BCL2 associated X, apoptosis regulator)
- BCL2 (BCL2 apoptosis regulator)
- BID (BH3 interacting domain death agonist)
- FADD (Fas associated via death domain)
- FASLG (Fas ligand)
- TRADD (TNFRSF1A associated via death domain)
- XIAP (X-linked inhibitor of apoptosis)
